Organism: Homo sapiens
Source: Harmonizome dataset NURSA Protein Complexes
Set type: protein complex
Association: protein-protein complex associations by identification of protein in complex recovered using IP-MS
Measurement: protein complex by immuno-precipitation followed by mass spectrometry

Genes (324):
ACTB, ACTC1, ACTL6A, AHCTF1, AHNAK, AIMP2, AIP, ALDOA, ALYREF, ANLN, ANXA1, ANXA2, API5, ARFGAP3, ARHGEF2, ASAP2, ATG3, BCAS2, BRIX1, BYSL, C4B, CALCOCO1, CALR, CAPRIN1, CCAR2,
CCT3, CDC42EP4, CDC5L, CDC7, CDK9, CEP170, CHD4, CHERP, CKAP5, CLASP1, CLASP2, CLTC, CLTCL1, CNOT1, CNOT11, CNOT12, CNOT2, CNOT3, CNOT7, CNOT9, COIL, COLGALT1, COPA, COPZ1, CRBN,
CTNND1, DCD, DDB1, DDX10, DDX17, DDX18, DDX21, DDX31, DDX3X, DDX3Y, DDX41, DDX46, DDX5, DDX50, DDX52, DDX54, DHX15, DHX9, DIAPH1, DIAPH3, DIDO1, DLAT, DNM2, DSG1, DSP,
DYNC1H1, EBNA1BP2, ECT2, EEF1A1, EEF1A2, EEF1B2P3, EEF1D, EEF1G, EFTUD2, EIF2S1, EIF4A2, EIF4A3, EIF4G1, ELAVL1, ELOA, ENO3, EP400, EPRS1, EXOSC10, EXOSC2, EXOSC8, EZR, FASN, FBXO30, FEN1,
FIP1L1, FLNA, FLYWCH2, FUBP1, GAPDH, GAPVD1, GATAD2B, GCN1, GTF2I, GTF3C1, GTF3C2, GTF3C3, GTF3C5, H1-3, HCFC1, HDAC1, HELLS, HLTF, HNRNPA1, HNRNPA2B1, HNRNPAB, HNRNPC, HNRNPD, HNRNPH2, HNRNPH3,
HNRNPK, HNRNPLL, HNRNPM, HNRNPR, HNRNPU, HNRNPUL1, HP1BP3, HSP90AA1, HSP90AB1, HSP90B1, HSPA1B, HSPA1L, HSPA5, HSPA6, HSPA8, HSPA9, HSPB1, HSPD1, IARS1, ILF2, ILF3, INF2, INTS1, INTS4, IRAK1,
ISY1, KHDRBS1, KIF20A, KIF22, KIF23, KIF2C, KIF5C, KIFC1, KPNB1, LARS1, LDHA, LGALS7, LMNA, MAD1L1, MAGED2, MAP2K2, MARS1, MATR3, MDC1, MDM4, MKI67, MOB1A, MTA2, MYBBP1A, MYH9,
NCOR1, NDRG1, NELFA, NOL11, NOL7, NOLC1, NOM1, NOP56, NOP9, NPM1, NSUN2, NUCLEOLIN, NUMA1, NUP153, NUP155, NUP160, OSBPL3, PARP1, PARP4, PATL1, PAXBP1, PCBP1, PCBP2, PDCD6, PDS5A,
PHF10, PHF8, PHGDH, PIAS2, PIAS4, PLEC, PLOD1, PLOD3, PNO1, POLD1, POLDIP3, POLR1A, POLR1C, POLR1G, PPIB, PRDX1, PRDX2, PRDX6, PRKDC, PRPF40A, PSMD14, PTBP1, PTP4A1, PUF60, PUM1,
RACGAP1, RAD21, RANBP2, RANGAP1, RARS1, RBM10, RBM25, RBM28, RBM39, RBMXL1, RCN1, RFC1, RFC2, RFC3, RFC4, RFC5, RFX5, RIC8A, RIF1, RPL10A, RPL13, RPL18, RPL19, RPL21, RPL23A,
RPL29, RPL5, RPL6, RPL7, RPL7A, RPL8, RPLP0, RPS2, RPS27A, RPS3, RPS4Y1, RPS6, RPS8, RRBP1, RRM2, RRN3, RRP12, RUVBL1, RXRB, SAFB, SCAF4, SCAF8, SCRIB, SCYL2, SEC16A,
SEPTIN2, SEPTIN7, SEPTIN8, SEPTIN9, SF3A1, SF3B1, SF3B2, SF3B3, SMARCA1, SMARCA4, SMARCC1, SMARCC2, SMC1A, SMC2, SMC3, SNRNP200, SNRPA1, SPTAN1, SPTBN1, SRSF3, SYDE1, SYMPK, SYNCRIP, TAF10, TAF6,
TANC1, TARDBP, TCOF1, TKT, TOP1, TOP2A, TOP2B, TP53BP1, TPI1, TPR, TRIP13, TRIR, TUBA1B, TUBA3E, TUBB, TUBGCP6, U2AF1, U2SURP, UBR5, USO1, VIM, WDR5, XRCC6, ZMYND8

Gene list: BL2451 (TGFB1I1)
